Organism: Escherichia coli K-12
Source: Gene Ontology annotations
Aspect: molecular function
Evidence codes: EXP inferred from experiment; IBA biological aspect of ancestor; IDA direct assay; IEA electronic annotation

Genes annotated directly (1):
- psuG (pseudouridine-5'-phosphate glycosidase): enables, EXP PMID:18591240; IDA PMID:23066817; IEA; IBA

GO term: pseudouridylate synthase activity
Catalysis of the reaction: D-ribose 5-phosphate + uracil = H2O + pseudouridine 5'-phosphate.
Identifier: GO:0004730
Synonyms: pseudouridine monophosphate synthase activity; pseudouridine-5'-phosphate glycosidase activity
Parent terms: is a hydro-lyase activity
